Organism: Homo sapiens
Source: Harmonizome dataset CCLE Cell Line Gene Mutation Profiles
Set type: cell line
Association: gene-cell line associations by mutation of gene in cell line
Measurement: gene mutation by hybrid capture sequencing

Genes (76):
- MERTK (MER proto-oncogene, tyrosine kinase)
- FMN2 (formin 2)
- NUP214 (nucleoporin 214)
- RPS6KL1 (ribosomal protein S6 kinase like 1)
- NPR1 (natriuretic peptide receptor 1)
- CLTCL1 (clathrin heavy chain like 1)
- CDC42BPA (CDC42 binding protein kinase alpha)
- CYLD (CYLD lysine 63 deubiquitinase)
- NCOA1 (nuclear receptor coactivator 1)
- TSC2 (TSC complex subunit 2)
- AAK1 (AP2 associated kinase 1)
- PRKD3 (protein kinase D3)
- CHD8 (chromodomain helicase DNA binding protein 8)
- ILK (integrin linked kinase)
- VEGFC (vascular endothelial growth factor C)
- ETV1 (ETS variant transcription factor 1)
- TTN (titin)
- PRKDC (protein kinase, DNA-activated, catalytic subunit)
- MAP3K1 (mitogen-activated protein kinase kinase kinase 1)
- EPHA6 (EPH receptor A6)
- ZFYVE9 (zinc finger FYVE-type containing 9)
- NIN (ninein)
- NPR2 (natriuretic peptide receptor 2)
- STK31 (serine/threonine kinase 31)
- CDH2 (cadherin 2)
- PAX3 (paired box 3)
- TNRC6B (trinucleotide repeat containing adaptor 6B)
- MECOM (MDS1 and EVI1 complex locus)
- TRIM33 (tripartite motif containing 33)
- TLK1 (tousled like kinase 1)
- BAP1 (BRCA1 associated deubiquitinase 1)
- CARD10 (caspase recruitment domain family member 10)
- RECQL4 (RecQ like helicase 4)
- NCOA3 (nuclear receptor coactivator 3)
- ALDH7A1 (aldehyde dehydrogenase 7 family member A1)
- TRPS1 (transcriptional repressor GATA binding 1)
- MAP3K20 (mitogen-activated protein kinase kinase kinase 20)
- CNTN6 (contactin 6)
- ADAM17 (ADAM metallopeptidase domain 17)
- RPS6KA5 (ribosomal protein S6 kinase A5)
- HIP1 (huntingtin interacting protein 1)
- USP6 (ubiquitin specific peptidase 6)
- MAML3 (mastermind like transcriptional coactivator 3)
- ADAMTS19 (ADAM metallopeptidase with thrombospondin type 1 motif 19)
- INHBA (inhibin subunit beta A)
- TP53 (tumor protein p53)
- TP63 (tumor protein p63)
- CARD11 (caspase recruitment domain family member 11)
- FN1 (fibronectin 1)
- ALPK1 (alpha kinase 1)
- ADGRB3 (adhesion G protein-coupled receptor B3)
- BUB1 (BUB1 mitotic checkpoint serine/threonine kinase)
- GUCY2C (guanylate cyclase 2C)
- HNF1A (HNF1 homeobox A)
- BMP4 (bone morphogenetic protein 4)
- DNMT1 (DNA methyltransferase 1)
- MCM3AP-AS1 (MCM3AP antisense RNA 1)
- PRKCE (protein kinase C epsilon)
- NEK11 (NIMA related kinase 11)
- PREX2 (phosphatidylinositol-3,4,5-trisphosphate dependent Rac exchange factor 2)
- PGGT1B (protein geranylgeranyltransferase type I subunit beta)
- TGFB2 (transforming growth factor beta 2)
- MAPKBP1 (mitogen-activated protein kinase binding protein 1)
- NCAM1 (neural cell adhesion molecule 1)
- ITGB1 (integrin subunit beta 1)
- MAP3K9 (mitogen-activated protein kinase kinase kinase 9)
- KLK7 (kallikrein related peptidase 7)
- ROCK1 (Rho associated coiled-coil containing protein kinase 1)
- IRAK3 (interleukin 1 receptor associated kinase 3)
- NR1H2 (nuclear receptor subfamily 1 group H member 2)
- ADAM28 (ADAM metallopeptidase domain 28)
- PDE4DIP (phosphodiesterase 4D interacting protein)
- KRAS (KRas proto-oncogene, GTPase)
- CSMD3 (CUB and Sushi multiple domains 3)
- MAP3K11 (mitogen-activated protein kinase kinase kinase 11)
- GRIA3 (glutamate ionotropic receptor AMPA type subunit 3)

Gene set: CALU6
